GO term: regulation of Ras protein signal transduction
Species: Canis lupus familiaris
Database: Gene Ontology annotations
Description: Any process that modulates the frequency, rate or extent of Ras protein signal transduction.
Identifier: GO:0046578
Parent terms: is a regulation of small GTPase mediated signal transduction
Regulates: regulates Ras protein signal transduction
Child terms with annotated genes: positive regulation of Ras protein signal transduction (9); negative regulation of Ras protein signal transduction (16)
Aspect: biological process
Evidence codes: IBA biological aspect of ancestor; IEA electronic annotation

Genes annotated directly (4):
- FLCN (folliculin): involved in, IEA
- FOXM1 (forkhead box M1): involved in, IEA
- SYDE1 (synapse defective Rho GTPase homolog 1): involved in, IBA; IEA
- SYDE2 (synapse defective Rho GTPase homolog 2): involved in, IBA; IEA

Further genes annotated to more specific terms (25):
NUP62, RASA3, SPRY4, SPRY1, LZTR1, MFN2, NTRK1, SPRY3, FGF10, SPRY2, RASGRP1, RASA4B, RASA2, TGFB2, RASAL3, LOC488436, EPHB2, STAMBP, SHOC2, RASAL1, NGF, NOTCH2, NOTCH1, SYNGAP1, EPO
